Organism: Homo sapiens
Source: miEAA, GO Annotations indirect mature

microRNAs (94):
hsa-miR-6881-3p, hsa-miR-6086, hsa-miR-2467-3p, hsa-miR-6871-3p, hsa-miR-650, hsa-miR-450a-1-3p, hsa-miR-4716-5p, hsa-miR-30b-3p, hsa-miR-5089-5p, hsa-miR-7112-5p, hsa-miR-518c-3p, hsa-miR-518e-3p, hsa-miR-455-3p, hsa-miR-5580-5p, hsa-miR-3065-3p, hsa-miR-6506-5p, hsa-miR-4455, hsa-miR-6761-5p, hsa-miR-6499-3p, hsa-miR-30c-2-3p, hsa-miR-6513-5p, hsa-miR-149-3p, hsa-miR-4701-5p, hsa-miR-4478, hsa-miR-4435,
hsa-miR-665, hsa-miR-6883-5p, hsa-miR-7160-5p, hsa-miR-6872-3p, hsa-miR-1228-3p, hsa-miR-3612, hsa-miR-6511a-5p, hsa-miR-149-5p, hsa-miR-548s, hsa-miR-6884-5p, hsa-miR-4732-3p, hsa-miR-877-3p, hsa-miR-485-5p, hsa-miR-588, hsa-miR-3689a-3p, hsa-miR-3913-5p, hsa-miR-377-5p, hsa-miR-6799-5p, hsa-miR-197-3p, hsa-miR-6840-3p, hsa-miR-619-5p, hsa-miR-6780a-3p, hsa-miR-3689c, hsa-miR-4786-5p, hsa-miR-6785-5p,
hsa-miR-6502-3p, hsa-miR-3127-3p, hsa-miR-4683, hsa-miR-3187-3p, hsa-miR-3929, hsa-miR-4537, hsa-miR-1273h-5p, hsa-miR-4755-3p, hsa-miR-1910-3p, hsa-miR-6516-5p, hsa-miR-6788-5p, hsa-miR-3663-5p, hsa-miR-25-5p, hsa-miR-30c-1-3p, hsa-miR-518b, hsa-miR-4649-3p, hsa-miR-6780a-5p, hsa-miR-518a-3p, hsa-miR-4257, hsa-miR-7158-3p, hsa-miR-6807-5p, hsa-miR-4781-3p, hsa-miR-4433a-3p, hsa-miR-3689b-3p, hsa-miR-4728-5p,
hsa-miR-1827, hsa-miR-6131, hsa-miR-1288-5p, hsa-miR-7111-3p, hsa-miR-7106-5p, hsa-miR-4635, hsa-miR-658, hsa-miR-518f-3p, hsa-miR-518d-3p, hsa-miR-6756-3p, hsa-miR-3197, hsa-miR-4695-5p, hsa-miR-887-5p, hsa-miR-3667-3p, hsa-miR-6779-5p, hsa-miR-203b-3p, hsa-miR-3122, hsa-miR-6765-5p, hsa-miR-6888-5p

microRNA set: forebrain cell migration (GO:0021885)
